Organism: Mus musculus
Source: miEAA, GO Annotations indirect mature

microRNAs (1):
- mmu-miR-7a-5p

microRNA set: small molecule sensor activity (GO:0140299)
